Organism: Rattus norvegicus
Source: PathWhiz, Enrichment Map gene sets
Note: members projected from human orthologs

Genes (9):
- Chrm3 (cholinergic receptor, muscarinic 3)
- Gast (gastrin)
- Sstr4 (somatostatin receptor 4)
- Atp4b (ATPase H+/K+ transporting subunit beta)
- Clic2 (CLIC family member 2)
- Atp4a (ATPase H+/K+ transporting subunit alpha)
- Ca1 (carbonic anhydrase 1)
- Cckbr (cholecystokinin B receptor)
- Sst (somatostatin)

Pathway: Lafutidine H2-Antihistamine Action
Identifier: PW051946
